Organism: Homo sapiens
Source: MSigDB 2026.2.Hs, GO biological process

Members (11):
- ADAM8 (ADAM metallopeptidase domain 8)
- BBC3 (BCL2 binding component 3)
- CCL5 (C-C motif chemokine ligand 5)
- CD274 (CD274 molecule)
- IDO1 (indoleamine 2,3-dioxygenase 1)
- LGALS16 (galectin 16)
- LGALS9 (galectin 9)
- PERP (p53 apoptosis effector related to PMP22)
- PRELID1 (PRELI domain containing 1)
- TP53 (tumor protein p53)
- ZC3H8 (zinc finger CCCH-type containing 8)

Gene list: GOBP_POSITIVE_REGULATION_OF_T_CELL_APOPTOTIC_PROCESS
positive regulation of T cell apoptotic process
Exact source: GO:0070234
